Gene set: TG(18:3(6Z,9Z,12Z)/18:1(11Z)/20:4(8Z,11Z,14Z,17Z))
Species: Homo sapiens
Database: Harmonizome dataset HMDB Metabolites of Enzymes
Link: http://www.hmdb.ca/metabolites/HMDB52980
Set type: metabolite
Association: protein-metabolite associations by manual literature curation
Measurement: association by literature curation

Genes (34):
- APOA1 (apolipoprotein A1)
- APOA4 (apolipoprotein A4)
- APOA5 (apolipoprotein A5)
- APOB (apolipoprotein B)
- APOC3 (apolipoprotein C3)
- APOE (apolipoprotein E)
- CD36 (CD36 molecule (CD36 blood group))
- CEL (carboxyl ester lipase)
- CES1 (carboxylesterase 1)
- CETP (cholesteryl ester transfer protein)
- CPT1A (carnitine palmitoyltransferase 1A)
- CPT1B (carnitine palmitoyltransferase 1B)
- CPT2 (carnitine palmitoyltransferase 2)
- DGAT1 (diacylglycerol O-acyltransferase 1)
- DGAT2 (diacylglycerol O-acyltransferase 2)
- LIPA (lipase A, lysosomal acid type)
- LIPC (lipase C, hepatic type)
- LIPE (lipase E, hormone sensitive type)
- LIPF (lipase F, gastric type)
- LIPG (lipase G, endothelial type)
- LPL (lipoprotein lipase)
- MGLL (monoglyceride lipase)
- MOGAT1 (monoacylglycerol O-acyltransferase 1)
- MOGAT2 (monoacylglycerol O-acyltransferase 2)
- MOGAT3 (monoacylglycerol O-acyltransferase 3)
- MTTP (microsomal triglyceride transfer protein)
- P4HB (prolyl 4-hydroxylase subunit beta)
- PLB1 (phospholipase B1)
- PNLIP (pancreatic lipase)
- PNLIPRP1 (pancreatic lipase related protein 1)
- PNLIPRP2 (pancreatic lipase related protein 2 (gene/pseudogene))
- PNPLA3 (patatin like domain 3, 1-acylglycerol-3-phosphate O-acyltransferase)
- PNPLA4 (patatin like domain 4, phospholipase and triacylglycerol lipase)
- SLC27A1 (solute carrier family 27 member 1)
